nuclear mRNA surveillance of mRNP export
Saccharomyces cerevisiae S288C, Gene Ontology annotations

The set of processes involved in identifying and degrading incorrectly formed or aberrant nuclear mRNPs docked at the nuclear pore complex prior to export to the cytoplasm.

Identifier: GO:0071032
Synonyms: nuclear mRNA catabolic process of mRNAs in aberrant mRNPs; nuclear mRNA quality control of mRNAs in aberrant mRNPs
Parent terms: is a nuclear mRNA surveillance
Aspect: biological process
Evidence codes: IBA biological aspect of ancestor; IMP mutant phenotype

Genes annotated directly (1):
- SWT1 (mRNA-processing endoribonuclease): involved in, IMP PMID:19127978; IBA
